# positive regulation of odontoblast differentiation

Organism: Mus musculus
Source: Gene Ontology annotations
Aspect: biological process
Evidence codes: IEA electronic annotation; IMP mutant phenotype; ISO sequence orthology

Any process that activates or increases the frequency, rate or extent of odontoblast differentiation.

Genes annotated directly (7):
- Bmp2 (bone morphogenetic protein 2): involved in, IMP PMID:29148101; IEA
- Bmp4 (bone morphogenetic protein 4): involved in, IMP PMID:29148101; IEA
- Ctnnb1 (catenin beta 1): involved in, IMP PMID:29148101
- Ipo7 (importin 7): involved in, IMP PMID:35922041
- Lef1 (lymphoid enhancer binding factor 1): involved in, IMP PMID:29148101
- Rptor (regulatory associated protein of MTOR, complex 1): involved in, IMP PMID:30984011
- Serpine1 (serine (or cysteine) peptidase inhibitor, clade E, member 1): involved in, ISO

Identifier: GO:1901331
Synonyms: up regulation of odontoblast differentiation; up-regulation of odontoblast differentiation; upregulation of odontoblast differentiation
Parent terms: is a regulation of odontoblast differentiation; is a positive regulation of neuroepithelial cell differentiation
Regulates: positively regulates odontoblast differentiation
